GO term: iron ion transmembrane transporter activity
Species: Schizosaccharomyces pombe
Database: Gene Ontology annotations
Description: Enables the transfer of iron (Fe) ions from one side of a membrane to the other.
Identifier: GO:0005381
Synonyms: iron cation channel activity; iron channel activity; iron transporter activity; transmembrane iron ion permease activity; transmembrane iron permease activity
Parent terms: is a transition metal ion transmembrane transporter activity
Child terms with annotated genes: ferrous iron transmembrane transporter activity (3)
Aspect: molecular function
Evidence codes: IEA electronic annotation; ISO sequence orthology; ISS sequence or structural similarity

Genes annotated directly (5):
- SPOM_SPAC4G8.08 (mitochondrial iron ion transporter): enables, ISS; IEA
- fet4 (iron/zinc ion transporter): enables, ISO
- mmt1 (mitochondrial iron ion transporter): enables, ISS
- mrs3 (mitochondrial iron ion transporter): enables, IEA
- fip1 (Fe permease Fip1): enables, IEA

Further genes annotated to more specific terms (1):
pcl1
